# DENN domain containing (DENND)

Organism: Homo sapiens
Source: HGNC gene groups

References: PMID:23248642, PMID:9115275.

Members (28):
AVL9, C9orf72, DENND10, DENND11, DENND1A, DENND1B, DENND1C, DENND2A, DENND2B, DENND2C, DENND2D, DENND3, DENND4A, DENND4B, DENND4C, DENND5A, DENND5B, DENND6A, DENND6B, FLCN, FNIP1, FNIP2, MADD, NPR2, NPR3,
SBF1, SBF2, SMCR8

Identifier: HGNC group 504
